Organism: Candida tropicalis MYA-3404
Source: Gene Ontology annotations
Aspect: biological process
Evidence codes: IEA electronic annotation

Genes annotated directly (1):
- KRE9 (Kre9p): acts upstream of or within, IEA

Further genes annotated to more specific terms (5):
- BIG1 (Big1p)
- KRE1 (Kre1p)
- KRE5 (Kre5p)
- KRE6 (beta-glucan synthesis-associated protein)
- UGP1 (UTP glucose-1-phosphate uridylyltransferase)

GO term: (1->6)-beta-D-glucan metabolic process
The chemical reactions and pathways involving (1->6)-beta-D-glucans, compounds composed of glucose residues linked by (1->6)-beta-D-glucosidic bonds.
Identifier: GO:0006077
Synonyms: 1,6-beta-glucan metabolic process; 1,6-beta-glucan metabolism; beta-1,6 glucan metabolic process; beta-1,6 glucan metabolism
Parent terms: is a beta-glucan metabolic process
Child terms with annotated genes: (1->6)-beta-D-glucan biosynthetic process (6)
